Transcription factor: ZNF853 (zinc finger protein 853)
Species: Homo sapiens
Database: ChEA3 tissue library, cervix
Content: genes co-expressed with the factor in samples of this tissue

Co-expressed genes (300):
JAM3, GJA1, SLIT2, BNC2, ZFHX4, SERP2, CRYM, APBB1, ZNF711, MAGED4, ALDH1A1, MAGED4B, SYNPO2, MAGED1, PURG, ZNF502, UCHL1, LHFPL6, JCAD, GSTA4, FAM90A11, CYS1, COL11A1, SOX5, PNMA6A,
FNDC4, NID1, LRRTM1, HSD17B14, RNF144A, SNCA, RAB9B, TMEFF1, NPTX2, KCNC1, RP11-566K19.5, TMEM150C, C19orf18, FGF20, LRRTM3, PDZRN3, SMO, GSC, FRZB, PLPP4, LRFN5, RP11-974F13.1, METTL24, PCDHB5, MAP6,
PNMA8B, AMOT, HYDIN2, NDN, DIP2C, CLIP3, TUBA1A, RASL12, DPYSL4, SGCD, LRCH2, LTBP2, RET, ZNF287, KDR, DCHS1, MAPK10, PCDHGA4, HFM1, NAP1L3, C1QTNF7, RSPO1, HPSE2, SNCAIP, TMSB15A,
THY1, ISLR, IGFBP2, TMEM132D, TRHDE, SMARCA1, NUDT11, MEGF10, RP11-578F21.10, MMP16, FMOD, NR2F2, MTCL3, GPRASP2, NFASC, ESR1, CNTNAP3P1, SULF1, NR2F1, MFAP5, ANKRD35, RHOJ, ZNF454, MAP1A, PRR16,
HIC1, ACSS3, SOX4, GPRASP1, CYP39A1, CH17-472G23.1, ADAM33, CLIC4, OLFML3, HOXD13, COL14A1, EMILIN1, GRIA3, MVB12B, ADAM23, TECTA, C14orf132, TEK, ZEB1, GNA14, RBM24, PCDHGA3, GNG8, SCN5A, HEPH,
FAP, SALL1, MFGE8, MAGEL2, MYLK, THBS2, ID4, SFRP1, IRS1, ZNF606, TRO, STON1, PRKAR2B, CPXM1, ZNF135, PKIG, TSPAN9, XG, PTPN21, HAPLN4, AEBP1, EFNB3, MDK, TENM4, GSN,
SELENOP, LRRC66, KCNH8, LOXL1, PDGFRB, PCDHGB7, DIXDC1, DPP4, SYT11, PCDHGB4, MEX3B, COL6A2, IL17RD, MAP1B, KIAA1755, SLC7A3, WT1, TCEAL2, EFEMP2, COL6A3, CTSO, CCDC178, ABCA9, PAMR1, MIMS2,
PCDHGA2, ANK2, NLGN1, SPON2, MICU3, RP11-404K5.2, KCND2, TMEM204, PTGDR, DOK5, SERPING1, FAM171A1, DCAF12L2, POSTN, LUM, PCDHGA12, TMEM252, BRINP1, ST8SIA2, CDO1, ALDH1A2, SNAP91, EML1, SLC26A10P, LCNL1,
CORO2B, CADPS2, CTSK, CNRIP1, TRIB2, LAYN, AKAP19, SCARF2, COL6A1, CCDC80, HSPB6, LL0XNC01-240C2.1, MMP2, MOXD1, DCN, PCDHA6, C1QTNF5, ADGRL4, FAM162B, ITM2C, NEO1, SGIP1, TRIM9, PCDHA7, TMEM200A,
PTN, SERPINF1, MYO1D, SNX9, MXRA8, FAM131B, VIM, RNF11, TUBB3, PCDHGB2, ZMYND12, CALD1, TPST1, PCDHA3, MGP, ABCA6, CNTN4, HOXD12, ANGPTL2, LRRC17, EPS8, TMEM98, CTHRC1, FIBIN, CSRNP3,
ETV1, MRPL9P1, TMEM35A, ZCCHC24, BACE1, TCEAL7, IL33, EHD3, MFAP4, SPHKAP, MAF, BGN, PCDHGA11, NIPAL2, PCDHB3, VAT1L, PTGFR, CLIP2, RP11-798K23.5, TRPA1, PKD2, AXIN2, PTPRD, C1R, LOC100421166,
WNT2, H2BW2, C1S, CDH11, APPL2, COL24A1, RP11-703I16.3, CTNNA3, TSHZ3, SALL2, TSPYL5, PRRX1, GPNMB, COL21A1, TMEM215, COL1A2, PROS1, XPNPEP2, POMC, FAT3, CDH13, RXFP1, ADCY8, DNAI3, KCNMA1
